Colorectal cancer
Homo sapiens, Enrichr library PheWeb 2019

Set type: genes mapped to variants associated with a trait
Resource: http://pheweb.sph.umich.edu/

Genes (24):
AFMID CAMTA1 CDH12 CDK5RAP2 COL17A1 COL22A1 COL5A3 COL6A3 CRYBB2 GALR1 GSDMC HAND1 MAST4 MED15 MINPP1 NAV3 NUTM2D NXPH3 SALL3 SGK1 SLK SOX2 TAFA1 WDR5
